Organism: Homo sapiens
Source: miEAA, GO Annotations indirect mature

microRNAs (65):
hsa-miR-1258, hsa-miR-6742-3p, hsa-miR-3189-5p, hsa-miR-6741-3p, hsa-miR-760, hsa-miR-1913, hsa-miR-5699-5p, hsa-miR-6890-3p, hsa-miR-6849-3p, hsa-miR-5011-5p, hsa-miR-1304-3p, hsa-miR-4465, hsa-miR-4772-3p, hsa-miR-6720-5p, hsa-miR-6512-3p, hsa-miR-766-3p, hsa-miR-4536-5p, hsa-miR-183-5p, hsa-miR-376c-5p, hsa-miR-660-3p, hsa-miR-186-5p, hsa-miR-6852-5p, hsa-miR-5697, hsa-miR-3133, hsa-miR-1262,
hsa-miR-4722-3p, hsa-miR-7153-3p, hsa-miR-26b-5p, hsa-miR-4758-3p, hsa-miR-558, hsa-miR-508-5p, hsa-miR-23a-5p, hsa-miR-6736-5p, hsa-miR-6791-3p, hsa-miR-939-3p, hsa-miR-1976, hsa-miR-6849-5p, hsa-miR-6778-3p, hsa-miR-26a-5p, hsa-miR-23b-5p, hsa-miR-1297, hsa-miR-376b-5p, hsa-miR-3681-5p, hsa-miR-449b-3p, hsa-miR-6783-3p, hsa-miR-4701-3p, hsa-miR-3161, hsa-miR-1307-3p, hsa-miR-4284, hsa-miR-324-3p,
hsa-miR-6836-3p, hsa-miR-6776-5p, hsa-miR-891a-3p, hsa-miR-542-3p, hsa-miR-6829-3p, hsa-miR-4279, hsa-miR-1343-3p, hsa-miR-5001-3p, hsa-miR-6727-3p, hsa-miR-4638-5p, hsa-miR-6747-3p, hsa-miR-1261, hsa-miR-5189-3p, hsa-miR-5571-5p, hsa-miR-190a-3p

microRNA set: beta-glucuronidase activity (GO:0004566)
